Organism: Homo sapiens
Source: DisGeNET, all sources
Class: Disease or Syndrome

Score 0.1 to 0.3 (1):
- GSR (glutathione-disulfide reductase)

Score below 0.1, mostly text-mined (17):
ABL1, ALB, ALDH1A1, ALDH3A1, CYP2B6, GSTM1, GSTP1, ICAM1, IL4, MT-CO2, PTGS2, SLC2A1, TLR4, TNF, VEGFA, HCST, MTCO2P12

Disease: Hemorrhagic cystitis
UMLS: C0085692
